Organism: Homo sapiens
Source: miEAA, miRTarBase mature

microRNAs (56):
- hsa-miR-106a-3p
- hsa-miR-122-3p
- hsa-miR-122-5p
- hsa-miR-1267
- hsa-miR-1304-3p
- hsa-miR-1307-3p
- hsa-miR-130a-3p
- hsa-miR-130b-3p
- hsa-miR-145-3p
- hsa-miR-150-5p
- hsa-miR-192-5p
- hsa-miR-1976
- hsa-miR-215-5p
- hsa-miR-216a-5p
- hsa-miR-216b-5p
- hsa-miR-301a-3p
- hsa-miR-301b-3p
- hsa-miR-31-3p
- hsa-miR-3135b
- hsa-miR-325
- hsa-miR-335-3p
- hsa-miR-3652
- hsa-miR-3664-5p
- hsa-miR-3666
- hsa-miR-367-5p
- hsa-miR-370-3p
- hsa-miR-4258
- hsa-miR-4279
- hsa-miR-4294
- hsa-miR-4295
- hsa-miR-4423-5p
- hsa-miR-4430
- hsa-miR-4438
- hsa-miR-452-3p
- hsa-miR-454-3p
- hsa-miR-4634
- hsa-miR-4638-5p
- hsa-miR-4639-3p
- hsa-miR-4722-3p
- hsa-miR-504-3p
- hsa-miR-5089-5p
- hsa-miR-582-3p
- hsa-miR-619-5p
- hsa-miR-634
- hsa-miR-6501-5p
- hsa-miR-6504-3p
- hsa-miR-6506-5p
- hsa-miR-652-3p
- hsa-miR-6727-3p
- hsa-miR-6747-3p
- hsa-miR-6778-3p
- hsa-miR-6794-3p
- hsa-miR-6814-5p
- hsa-miR-6893-3p
- hsa-miR-7151-3p
- hsa-miR-744-3p

microRNA set: PRPF38A
